Organism: Homo sapiens
Source: DSigDB
Evidence: kinase inhibitor profiling, RBC panel

Targets (9):
- CLK2 (CDC like kinase 2): 5.1% of control activity at 0.5uM
- LRRK2 (leucine rich repeat kinase 2): 6.63% of control activity at 0.5uM
- MAP4K5 (mitogen-activated protein kinase kinase kinase kinase 5): 5.06% of control activity at 0.5uM
- MET (MET proto-oncogene, receptor tyrosine kinase): 1.18% of control activity at 0.5uM
- NTRK1 (neurotrophic receptor tyrosine kinase 1): 7.81% of control activity at 0.5uM
- NTRK3 (neurotrophic receptor tyrosine kinase 3): 5.93% of control activity at 0.5uM
- SLK (STE20 like kinase): 13.61% of control activity at 0.5uM
- STK10 (serine/threonine kinase 10): 9.05% of control activity at 0.5uM
- ULK1 (unc-51 like autophagy activating kinase 1): 5.17% of control activity at 0.5uM

Compound: Met Kinase Inhibitor
